Semantic-Pragmatic Disorder
Homo sapiens, DisGeNET, curated associations

UMLS: C0454655
Class: Mental or Behavioral Dysfunction

Associated genes (11):
- DPYD (dihydropyrimidine dehydrogenase): score 0.30; CTD; 1 papers
- ERF (ETS2 repressor factor): score 0.30; CTD; 1 papers
- GRIN2A (glutamate ionotropic receptor NMDA type subunit 2A): score 0.30; CTD; 1 papers
- KCNA2 (potassium voltage-gated channel subfamily A member 2): score 0.30; CTD; 1 papers
- PTEN (phosphatase and tensin homolog): score 0.30; CTD; 1 papers
- NRXN1 (neurexin 1): score 0.30; CTD; 1 papers
- SETBP1 (SET binding protein 1): score 0.30; CTD; 1 papers
- CNTNAP2 (contactin associated protein 2): score 0.30; CTD; 3 papers
- BCL11A (BCL11 transcription factor A): score 0.30; CTD; 1 papers
- SHANK3 (SH3 and multiple ankyrin repeat domains 3): score 0.30; CTD; 2 papers
- FOXP2 (forkhead box P2): score 0.30; CTD; 1 papers
